Organism: Candida tropicalis MYA-3404
Source: Gene Ontology annotations
Aspect: biological process
Evidence codes: IEA electronic annotation

Genes annotated directly (3):
- URA1 (dihydroorotate dehydrogenase): acts upstream of or within, IEA
- URA2 (bifunctional carbamoylphosphate synthetase/aspartate transcarbamylase): acts upstream of or within, IEA
- URA3 (orotidine-5'-phosphate decarboxylase): acts upstream of or within, IEA

GO term: 'de novo' pyrimidine nucleobase biosynthetic process
The chemical reactions and pathways resulting in the formation of pyrimidine nucleobases, 1,3-diazine, organic nitrogenous bases, beginning with the synthesis of a pyrimidine ring from simpler precursors.
Identifier: GO:0006207
Synonyms: 'de novo' pyrimidine base anabolism; 'de novo' pyrimidine base biosynthesis; 'de novo' pyrimidine base biosynthetic process; 'de novo' pyrimidine base formation; 'de novo' pyrimidine base synthesis
Parent terms: is a pyrimidine nucleobase biosynthetic process
